GO term: glucosylceramide catabolic process
Species: Homo sapiens
Database: Gene Ontology annotations
Description: The chemical reactions and pathways resulting in the breakdown of glucosylceramides, any compound formed by the replacement of the glycosidic hydroxyl group of a cyclic form of glucose by a ceramide group.
Identifier: GO:0006680
Synonyms: glucosylceramide breakdown; glucosylceramide catabolism; glucosylceramide degradation
Parent terms: is a glucosylceramide metabolic process; is a glycosylceramide catabolic process
Aspect: biological process
Evidence codes: IBA biological aspect of ancestor; IDA direct assay; IEA electronic annotation; IMP mutant phenotype

Genes annotated directly (3):
- GBA1 (glucosylceramidase beta 1): involved in, IDA PMID:16293621; IMP PMID:19279011; IMP (occurs in neuron) PMID:21700325; IMP PMID:24022302; 5 more
- GBA2 (glucosylceramidase beta 2): involved in, IDA PMID:17080196; IMP PMID:30308956; IEA
- GBA3 (glucosylceramidase beta 3 (gene/pseudogene)): involved in, IMP PMID:17595169; IDA PMID:26724485

Shown not to apply (1):
- GBA3 : involved in, IDA PMID:20728381
